Organism: Homo sapiens
Source: DGIdb

Targets (7):
- ALDH1A1 (aldehyde dehydrogenase 1 family member A1): DTC
- AR (androgen receptor): DTC
- CXCL8 (C-X-C motif chemokine ligand 8): DTC
- ESR1 (estrogen receptor 1): DTC
- NFE2L2 (NFE2 like bZIP transcription factor 2): DTC
- OPN1LW (opsin 1, long wave sensitive): DTC
- PPARD (peroxisome proliferator activated receptor delta): DTC

Compound: ALL-TRANS-RETINAL
